# KCNS3 IDG ionchannel ARCHS4 coexpression

Organism: Homo sapiens
Source: Enrichr library ARCHS4 IDG Coexp
Set type: genes whose expression correlates most with the named gene across public RNA-seq samples
Resource: http://amp.pharm.mssm.edu/archs4

Genes (299):
OBSCN, TBX15, PPP1R27, HSPB2-C11orf52, MYBPC2, LRRC39, SRL, MYO18A, FHIP1A, UBR3, PTP4A3, PDE4DIP, CLCN1, POPDC3, PHYH, TXLNB, XIRP2, MYOZ3, CASQ1, FEM1A, SMPX, KLHL38, DYRK1B, TCEA3, HRC,
MB, PACSIN3, TMEM52, GOT1, CKM, MYOM3, RPL3L, ABLIM2, PHKA1, ASB11, SLN, LRRC30, DHRS7C, KBTBD13, MYH7, DCAF6, RNF123, MAMSTR, NIPSNAP2, ALPK3, HSPB6, PPM1J, ESRRA, SPEG, TRIP10,
FXYD1, RHOBTB1, CALML6, MYL1, DUSP29, SMTNL1, RAD23A, SIX1, NRAP, HSPB8, CACNA1S, HJV, KIF1C, PPP1R1A, DNASE1L1, ACTN2, ASB15, STYXL2, MYBPC1, ILRUN, SHISA4, TRIM54, CTXN3, FXR1, MLIP,
RPL7P3, NT5C1A, DDIT4L, CASTOR2, FLNC, SYNM, LBX1, LMCD1, PFKM, SLC25A12, PPP1R3A, MYADML2, SH3BGR, MYOT, WWP1, CAV3, S100A1, LRRC20, CFL2, ENO3, USO1, AMPD1, PRKAB2, USP13, HSPB7,
PHKG1, MYLK4, UCP3, ADSS1, PPDPFL, HHATL, SMOC2, RP11-64B16.2, TCAP, IL17D, CYB5R1, KBTBD12, CACNG1, BTBD1, CHRNA10, AGL, SYPL2, NDUFS1, MYH2, CMYA5, FBP2, PFKFB1, CA3, DUSP3, IDI2,
SPTB, EEF1A2, TNNT1, PGM1, STBD1, TRDN, CAND2, PLPP7, MYH1, CLIC5, CH17-472G23.4, PROB1, KLHL41, ANKRD2, KCNJ12, MFN2, AK1, CSRP3, C10orf71, FBXO40, AC007325.4, LMOD2, SGCA, SLC20A2, PPP1R3B,
MYOZ2, KLHL40, MSS51, MUSTN1, KCNJ11, ACHE, SYNPO2, TMOD4, CRAT, FILIP1L, RP11-451G4.2, LRRC14B, ZYG11B, PRKG1, DES, SLC25A4, ANKRD23, ITGB6, ACTA1, TNNI2, ART1, AC013461.1, MYLK2, LRRC2, COX7A1,
RYR1, SCN1B, CORO6, FITM1, KLHL31, MYL11, PGAM2, APOBEC2, RBM24, ATP2A2, TACC2, PDK2, MYF6, TPM2, MYOM1, CKMT2, ZBTB47, ATP1B4, HOXC10, TNNC2, FHL3, YIPF7, STAC3, PYGM, LDHD,
FBXO32, NEB, PEBP4, OPTN, GPD1L, CAPN3, DUSP26, MYL3, SMYD1, CAP2, UNC45B, MACROD1, UNC13B, TRIM7, ACTN3, ASB12, ASB5, PRKAA2, OGDH, FYCO1, XIRP1, SYNPO, TNNT3, GYS1, SRPK3,
RRAD, WI2-1896O14.1, VGLL2, ART3, CACNG6, ENTREP1, PLCD4, TPM3, COX6A2, TEAD4, SEMA6C, PERM1, SYNPO2L, PKIA, DUSP13B, SMCO1, MYOM2, YBX3, ASB10, MAST2, RP11-766F14.2, PADI2, ASB2, SVIL, MYO18B,
RTN2, ZNF106, SGCD, BIN1, SNTA1, GOT2, PDLIM3, IP6K3, KLHL34, TTN, MYPN, KIF13A, TNNC1, ADPRHL1, TNNI1, MAPK12, GAMT, PLN, KLHL30, SMTNL2, NMRK2, SAMD4A, CIPC, DVL1, SGCG,
NEXN, FHL1, PRKAG3, CACNB1, SLC41A1, SCN4A, PPP1R3C, JPH2, LDB3, ATP2A1, TRIM63, VDAC1, MYL2, ABRA, CNKSR1, NFE2L1, RORC, JPH1, CTNNA3, FABP3, TMEM38A, COQ8A, MAP4, ACO2
